Set: QL-XII-47
Species: Homo sapiens
Database: KEA3, KinomeScan library
Content: kinases bound by a drug in KINOMEscan assays

Kinases bound (8):
- ABL1 (ABL proto-oncogene 1, non-receptor tyrosine kinase)
- BMX (BMX non-receptor tyrosine kinase)
- BTK (Bruton tyrosine kinase)
- CSNK2A1 (casein kinase 2 alpha 1)
- PIK3CA (phosphatidylinositol-4,5-bisphosphate 3-kinase catalytic subunit alpha)
- PLK4 (polo like kinase 4)
- SBK1 (SH3 domain binding kinase 1)
- TNK1 (tyrosine kinase non receptor 1)
